Organism: Homo sapiens
Source: Harmonizome dataset CTD Gene-Chemical Interactions
Set type: chemical
Association: gene-chemical associations by manual literature curation
Measurement: association by literature curation

Genes (19):
TNFRSF1B, CASP3, DDIT3, TP53, BAX, TNFRSF1A, FADD, CASP9, HSPA5, NAT1, FAS, TRADD, UGT1A9, TNF, EIF2S1, CYCS, BCL2, FASLG, CASP8

Set: aloe emodin
A dihydroxyanthraquinone that is chrysazin carrying a hydroxymethyl group at position 3. It has been isolated from plant species of the genus Aloe. (Chemical Entities of Biological Interest Ontology, CHEBI_2607)
Link: http://ctdbase.org/detail.go?type=chem&acc=C518327
